Chuvash polycythemia
Homo sapiens, GenCC gene-disease validity submissions

Identifier: MONDO:0009892

Genes (1):
- VHL (von Hippel-Lindau tumor suppressor): strong (autosomal recessive, Genomics England PanelApp); strong (autosomal recessive, Labcorp Genetics (formerly Invitae)) PMID:9671762 PMID:9751722; supportive (autosomal recessive, Orphanet) PMID:11987242 PMID:24115288
